Organism: Rattus norvegicus
Source: Alliance of Genome Resources disease annotations
Evidence codes: IEA electronic annotation

Associated genes (53):
- Fthl17b (ferritin, heavy polypeptide-like 17, member B): implicated via orthology, IEA based on Fer3HCH (Dme)
- Smap1 (small ArfGAP 1): implicated via orthology, IEA based on CG8243 (Dme)
- Fth1-ps5 (ferritin heavy chain 1, pseudogene 5): implicated via orthology, IEA based on Fer3HCH (Dme)
- Fthl17fl (ferritin, heavy polypeptide-like 17, member F like): implicated via orthology, IEA based on Fer3HCH (Dme)
- Rragd (Ras-related GTP binding D): implicated via orthology, IEA based on RagC-D (Dme)
- Eif4e (eukaryotic translation initiation factor 4E): implicated via orthology, IEA based on eIF4E4 (Dme)
- Nup43 (nucleoporin 43): implicated via orthology, IEA based on Nup43 (Dme)
- Ftl1l7 (ferritin light chain 1 like 7): implicated via orthology, IEA based on Fer3HCH (Dme)
- Fut9 (fucosyltransferase 9): implicated via orthology, IEA based on FutA (Dme)
- Eif4e1b (eukaryotic translation initiation factor 4E family member 1B): implicated via orthology, IEA based on eIF4E4 (Dme)
- Skp1 (S-phase kinase-associated protein 1): implicated via orthology, IEA based on SkpB (Dme)
- Fth1 (ferritin heavy chain 1): implicated via orthology, IEA based on Fer3HCH (Dme)
- Ptx3 (pentraxin 3): implicated via orthology, IEA based on PTX3 (Hsa)
- LOC100360087 (ferritin light chain 1-like): implicated via orthology, IEA based on Fer3HCH (Dme)
- Ubxn4 (UBX domain protein 4): implicated via orthology, IEA based on CG8042 (Dme)
- LOC102549852 (ferritin light chain 1-like): implicated via orthology, IEA based on Fer3HCH (Dme)
- Dhx36 (DEAH-box helicase 36): implicated via orthology, IEA based on Rhau (Dme)
- Anp32b (acidic nuclear phosphoprotein 32 family member B): implicated via orthology, IEA based on Mapmodulin (Dme)
- Hhex (hematopoietically expressed homeobox): implicated via orthology, IEA based on HHEX (Dme)
- Fut7 (fucosyltransferase 7): implicated via orthology, IEA based on FutA (Dme)
- Trmt6 (tRNA methyltransferase 6 non-catalytic subunit): implicated via orthology, IEA based on Trmt6 (Dme)
- Chit1 (chitinase 1): implicated via orthology, IEA based on CHIT1 (Hsa)
- LOC120099305 (ferritin heavy chain-like): implicated via orthology, IEA based on Fer3HCH (Dme)
- Rragc (Ras-related GTP binding C): implicated via orthology, IEA based on RagC-D (Dme)
- Ftl1-ps14 (ferritin light chain 1, pseudogene 14): implicated via orthology, IEA based on Fer3HCH (Dme)
- Ftl1l1 (ferritin light chain 1 like 1): implicated via orthology, IEA based on Fer3HCH (Dme)
- RGD1560203 (similar to ferritin heavy polypeptide-like 17): implicated via orthology, IEA based on Fer3HCH (Dme)
- Ltf (lactotransferrin): implicated via orthology, IEA based on LTF (Hsa)
- Arpc5 (actin related protein 2/3 complex, subunit 5): implicated via orthology, IEA based on Arpc5 (Dme)
- Prkd1 (protein kinase D1): implicated via orthology, IEA based on PKD (Dme)
- Il33 (interleukin 33): implicated via orthology, IEA based on IL33 (Hsa)
- Ftl1 (ferritin light chain 1): implicated via orthology, IEA based on Fer3HCH (Dme)
- Eloa (elongin A): implicated via orthology, IEA based on EloA (Dme)
- Ftl1l5 (ferritin light chain 1 like 5): implicated via orthology, IEA based on Fer3HCH (Dme)
- Anp32a (acidic nuclear phosphoprotein 32 family member A): implicated via orthology, IEA based on Mapmodulin (Dme)
- Arpc5l (actin related protein 2/3 complex, subunit 5-like): implicated via orthology, IEA based on Arpc5 (Dme)
- Cct2 (chaperonin containing TCP1 subunit 2): implicated via orthology, IEA based on CCT2 (Dme)
- Fthl17a (ferritin, heavy polypeptide-like 17, member A): implicated via orthology, IEA based on Fer3HCH (Dme)
- Ftl1l6 (ferritin light chain 1 like 6): implicated via orthology, IEA based on Fer3HCH (Dme)
- Prkd3 (protein kinase D3): implicated via orthology, IEA based on PKD (Dme)
- Ftmt (ferritin mitochondrial): implicated via orthology, IEA based on Fer3HCH (Dme)
- Smap2 (small ArfGAP2): implicated via orthology, IEA based on CG8243 (Dme)
- Sec13 (SEC13, nuclear pore and COPII component): implicated via orthology, IEA based on Sec13 (Dme)
- Arf6 (ARF GTPase 6): implicated via orthology, IEA based on Arf6 (Dme)
- Fth1l1 (ferritin heavy chain 1 like 1): implicated via orthology, IEA based on Fer3HCH (Dme)
- Sec13-ps2 (SEC13 homolog, nuclear pore and COPII coat complex component, pseudogene 2): implicated via orthology, IEA based on Sec13 (Dme)
- Fut4 (fucosyltransferase 4): implicated via orthology, IEA based on FutA (Dme)
- 4933416E14Rikl (RIKEN cDNA 4933416E14 gene like): implicated via orthology, IEA based on Fer3HCH (Dme)
- Prkd2 (protein kinase D2): implicated via orthology, IEA based on PKD (Dme)
- Anp32e (acidic nuclear phosphoprotein 32 family member E): implicated via orthology, IEA based on Mapmodulin (Dme)
- Smarce1 (SWI/SNF related BAF chromatin remodeling complex subunit E1): implicated via orthology, IEA based on Bap111 (Dme)
- Ftl1l2 (ferritin light chain 1 like 2): implicated via orthology, IEA based on Fer3HCH (Dme)
- LOC100362384 (ferritin light chain 1-like): implicated via orthology, IEA based on Fer3HCH (Dme)

Further genes annotated to more specific terms (9):
Clec7a Il17f Il17ra Il17rc Mapk8 Mbl2 Stat1 Stat4 Traf3ip2

Disease: candidiasis
An opportunistic mycosis that involves fungal infection of the mouth, throat, skin, scalp, vagina, fingers, nails, bronchi, lungs, heart and brain by Candida species, of which Candida albicans is the most common. Systemic Candida infections are usually confined to severely immunocompromised persons.
Identifier: DOID:1508
Synonyms: candidiases; disseminated candidiasis; moniliases; moniliasis
Parent terms: is a opportunistic mycosis
Child terms with annotated genes: chronic mucocutaneous candidiasis (8); vulvovaginal candidiasis (1)
